protein retention in Golgi apparatus
Gallus gallus, Gene Ontology annotations

The retention of proteins within the Golgi apparatus. Golgi-localized carbohydrate-modifying enzymes have a short N-terminal domain that faces the cytosol, a single transmembrane alpha helix, and a large C-terminal domain that faces the Golgi lumen and that contains the catalytic site. How the membrane-spanning alpha helix in a Golgi enzyme causes its localization and prevents its movement to the plasma membrane is not known.

Identifier: GO:0045053
Synonyms: protein-Golgi retention; retention of protein in Golgi
Parent terms: is a maintenance of protein location in cell; part of protein localization to Golgi apparatus
Aspect: biological process
Evidence codes: IBA biological aspect of ancestor; IEA electronic annotation

Genes annotated directly (2):
- SORL1 (sortilin related receptor 1): involved in, IBA; IEA
- COG7 (component of oligomeric golgi complex 7): involved in, IBA
